Organism: Canis lupus familiaris
Source: Gene Ontology annotations
Aspect: molecular function
Evidence codes: IBA biological aspect of ancestor; IEA electronic annotation

Genes annotated directly (1):
- ETHE1: enables, IEA; IBA

GO term: sulfur dioxygenase activity
Catalysis of the reaction: S-sulfanylglutathione + O2 + H2O = sulfite + glutathione + 2 H+.
Identifier: GO:0050313
Synonyms: sulphur dioxygenase activity
Parent terms: is a oxidoreductase activity, acting on single donors with incorporation of molecular oxygen, incorporation of two atoms of oxygen
